Organism: Mus musculus
Source: miEAA, miRPathDB GO Biological process mature

microRNAs (2):
mmu-miR-142a-5p mmu-miR-186-5p

microRNA set: salivary gland morphogenesis
